Disease: complex cortical dysplasia with other brain malformations 4
Species: Rattus norvegicus
Database: Alliance of Genome Resources disease annotations
Description: A complex cortical dysplasia with other brain malformations that has material basis in autosomal dominant inheritance of heterozygous mutation in the tubulin gamma 1 gene on chromosome 17q21.
Identifier: DOID:0090138
Synonyms: CDCBM4
Parent terms: is a autosomal dominant disease; is a complex cortical dysplasia with other brain malformations
Evidence codes: IEA electronic annotation

Associated genes (2):
- Tubg1 (tubulin, gamma 1): implicated via orthology, IEA based on TUB4 (Sce), TUBG1 (Hsa), Tubg1 (Mmu)
- Tubg2 (tubulin, gamma 2): implicated via orthology, IEA based on TUB4 (Sce)
